Gene set: TG(24:0/20:3n6/18:3(6Z,9Z,12Z))
Species: Homo sapiens
Database: Harmonizome dataset HMDB Metabolites of Enzymes
Link: http://www.hmdb.ca/metabolites/HMDB47447
Set type: metabolite
Association: protein-metabolite associations by manual literature curation
Measurement: association by literature curation

Genes (34):
- CPT2 (carnitine palmitoyltransferase 2)
- PNPLA4 (patatin like domain 4, phospholipase and triacylglycerol lipase)
- CPT1A (carnitine palmitoyltransferase 1A)
- LIPE (lipase E, hormone sensitive type)
- PNPLA3 (patatin like domain 3, 1-acylglycerol-3-phosphate O-acyltransferase)
- APOA5 (apolipoprotein A5)
- DGAT2 (diacylglycerol O-acyltransferase 2)
- MOGAT2 (monoacylglycerol O-acyltransferase 2)
- CES1 (carboxylesterase 1)
- LIPG (lipase G, endothelial type)
- DGAT1 (diacylglycerol O-acyltransferase 1)
- APOA1 (apolipoprotein A1)
- PNLIP (pancreatic lipase)
- P4HB (prolyl 4-hydroxylase subunit beta)
- CEL (carboxyl ester lipase)
- LIPC (lipase C, hepatic type)
- APOA4 (apolipoprotein A4)
- PNLIPRP2 (pancreatic lipase related protein 2 (gene/pseudogene))
- MTTP (microsomal triglyceride transfer protein)
- MOGAT3 (monoacylglycerol O-acyltransferase 3)
- SLC27A1 (solute carrier family 27 member 1)
- CETP (cholesteryl ester transfer protein)
- PLB1 (phospholipase B1)
- CPT1B (carnitine palmitoyltransferase 1B)
- APOC3 (apolipoprotein C3)
- MGLL (monoglyceride lipase)
- MOGAT1 (monoacylglycerol O-acyltransferase 1)
- LIPF (lipase F, gastric type)
- APOB (apolipoprotein B)
- PNLIPRP1 (pancreatic lipase related protein 1)
- LPL (lipoprotein lipase)
- LIPA (lipase A, lysosomal acid type)
- CD36 (CD36 molecule (CD36 blood group))
- APOE (apolipoprotein E)
